# KL

Organism: Homo sapiens
Source: miEAA, NPInter mature

microRNAs (26):
hsa-miR-298, hsa-miR-16-2-3p, hsa-miR-224-3p, hsa-miR-522-3p, hsa-miR-3180-3p, hsa-miR-195-3p, hsa-miR-32-3p, hsa-miR-377-3p, hsa-miR-150-3p, hsa-miR-539-5p, hsa-miR-504-5p, hsa-miR-3174, hsa-miR-656-3p, hsa-miR-182-3p, hsa-miR-126-3p, hsa-miR-10b-3p, hsa-miR-338-3p, hsa-miR-1294, hsa-miR-4275, hsa-miR-141-3p, hsa-miR-144-3p, hsa-miR-137-3p, hsa-miR-10a-3p, hsa-miR-16-1-3p, hsa-miR-138-1-3p,
hsa-miR-592
